# hippocampal mossy fiber to CA3 synapse

Organism: Bos taurus
Source: Gene Ontology annotations
Aspect: cellular component
Evidence codes: IEA electronic annotation; ISS sequence or structural similarity

One of the giant synapses that form between the mossy fiber axons of dentate gyrus granule cells and the large complex spines of CA3 pyramidal cells. It consists of a giant bouton known as the mossy fiber expansion, synapsed to the complex, multiheaded spine (thorny excresence) of a CA3 pyramidal cell.

Genes annotated directly (1):
- SLC39A3 (solute carrier family 39 member 3): located in, ISS; IEA

Genes annotated directly: is active in, IEA (18):
YWHAZ, GRIK4, GPER1, SLC30A3, ADCY1, NAPEPLD, CALB1, GNAI2, SYT12, PRKAR1B, NECTIN1, C1QL2, EFNB3, CAPZB, NECTIN3, GRIK5, C1QL3, EPHB2

Identifier: GO:0098686
Parent terms: is a neuron to neuron synapse
